# abnormal brain ventricle morphology

Organism: Xenopus laevis
Source: Xenbase phenotype annotations

Any unspecified morphological anomaly of the brain ventricle, such as, for example, abnormal shape or colour.

Genes whose perturbation gives this phenotype (4):
- mycn.S (MYCN proto-oncogene, bHLH transcription factor S homeolog): morpholino injection PMID:21465669
- myc.L (MYC proto-oncogene, bHLH transcription factor L homeolog): morpholino injection PMID:21465669
- mycn.L (MYCN proto-oncogene, bHLH transcription factor L homeolog): morpholino injection PMID:21465669
- myc.S (MYC proto-oncogene, bHLH transcription factor S homeolog): morpholino injection PMID:21465669

Identifier: XPO:0101862
Synonyms: abnormal morphology of brain ventricle
